# Galactose catabolism

Organism: Rattus norvegicus
Source: Reactome, Enrichment Map gene sets
Note: members projected from human orthologs

Genes (5):
- Galk1 (galactokinase 1)
- Galt (galactose-1-phosphate uridylyltransferase)
- Pgm1 (phosphoglucomutase 1)
- Gale (UDP-galactose-4-epimerase)
- Galm (galactose mutarotase)

Identifier: R-RNO-70370.1
